Organism: Mus musculus (genes given as human orthologs)
Source: Harmonizome dataset Allen Brain Atlas Adult Mouse Brain Tissue Gene Expression Profiles
Set type: tissue
Association: gene-tissue associations by differential expression of gene across tissues
Measurement: gene expression by in situ hybridization

High expression (310):
KLK7, ANO4, SLA2, ZMYM1, ZGRF1, MRGPRX1, CA1, TREX2, SPDYA, POMT1, OR51I1, GSTM3, SAP30L, BRIX1, GZMH, ETFBKMT, TLX1, SPAG9, CIMAP1A, TMEM86B, AMER1, VIPR2, DIS3, MOGS, KIF12,
ADAMTS14, CD300C, BUD23, PPL, PARD3B, DCAF10, TGM1, P2RY2, GINS4, HSF2BP, KCTD15, FLNC, BORA, MSANTD1, MAK16, YTHDF3, LZTS2, MAP3K13, TMEM213, RND3, EPRS1, PTCD2, PKN3, MIEN1, TBC1D31,
MATN3, RNASEH2A, SGCA, NUBP1, DQX1, TSKS, ALKBH4, CLPB, ERAL1, TRADD, PFN3, FKBP11, GJB5, LRRC61, NDUFB4, ARB2A, PWWP2B, MEP1B, TMEM207, MRPL12, FBF1, TATDN1, PYCR3, ORC5, LYSMD1,
STK32A, NOL12, EVPL, PRR14L, CEACAM1, HSPB2, SURF2, TPD52L3, YEATS2, UPK3BL1, ADAM23, THEM6, IL4, GPR143, ORC1, ANKRD16, BATF, RNF113A, ABCB9, CST9L, MPLKIP, CCDC198, UFD1, EIF1AD, NUDT22,
TSEN2, LMTK1, MTAP, SPRTN, CELSR2, CLEC4A, TLR7, CEP290, CDX4, PROSER1, CTSE, UBR1, TAF6L, CCR7, AKTIP, EID3, EIF1AX, TRAF1, TMEM185A, HOXD9, MRPL16, HES6, SART3, DIAPH3, SEC14L4,
RFK, ARRDC3, BFAR, NCDN, ZZZ3, PCYT2, MS4A5, LYZL4, ESPL1, ABCF1, PLP1, BCO1, ICAM4, KRT26, WDR5B, N4BP2, NECTIN4, CDKN2D, ARHGEF18, RAB8A, TCF15, KCNQ4, DTNB, LRIG2, POPDC3,
WDR59, BLTP3A, BCL7B, MAP7, TUBB4A, GRHPR, TNK2, PPP1R3G, UPP2, SIMC1, LSM3, QDPR, GPC2, YWHAH, SLC2A9, CCDC9B, ATR, PRDX1, EXOC2, EXOC3L1, FLT4, GFI1, NABP1, HCCS, RBM46,
LSG1, LSM4, MUC6, ARL14EP, ESYT1, CSAD, TMEM87A, ZFAND2A, TRIP4, DNAI7, VAMP8, NUDT5, SMU1, SCAMP1, SLC7A2, PHOSPHO1, TMEM143, AGMAT, PLS1, STRIP1, KRT25, PMS2, TOPBP1, FARSA, WDR1,
SAMD3, MRPL20, TCAIM, SARM1, MPPE1, LOC390937, EML4, PELI3, PHLDA2, WDR41, GLRX, CEP250, PFDN1, S1PR2, ZDHHC3, FBN2, RHBDD3, SVIP, EP400, CDK1, MMP9, MECOM, ZNF449, CBR1, DMAP1,
TTYH2, BRICD5, ERCC5, ERI2, NUDT7, ENTPD7, TBC1D2, C11orf52, ALLC, LRRC75B, MTA3, PCSK7, SEZ6L2, MVB12B, HABP4, PAQR9, ZNF566, PPP1R14A, ZNF654, TALDO1, TMIGD1, TMEM102, PSMG1, KLHL40, FERMT3,
PPIG, DNAJA1, RPS6KB1, TEFM, RRP36, GABRP, MRPL41, RWDD1, SAMD11, TTI2, ATG2A, AP3S1, FBLN7, ZIK1, GEM, HYCC1, PTCD3, PGAP4, CHODL, EPHB2, NIF3L1, ENPP2, UBE2R2, LPIN1, PAPPA,
MAP2K6, ACTB, KRT13, APOBEC2, C3orf62, MRPL47, PIGZ, MRPS2, ATP1B3, MUC5B, RABGEF1, CDCA7, CYREN, ART3, STYXL1, POC5, EIF6, FAT1, PSMD6, PIGO, TMEM216, IL33R, TUFT1, NUP42, APLP1,
SYT15, HDDC2, CISD2, SUPV3L1, LAMTOR4, PGLYRP2, ASB13, NOL6, C6orf47, NCK1

Low expression (301):
OSGEP, COL8A2, TCEANC, PCDHGA7, APOBEC4, NLRP12, C1QTNF2, PCK2, SERP2, TREM1, BTNL2, UGGT2, NPFF, MPZL3, AP5B1, TNFRSF18, KIF4A, WFDC5, COL8A1, VWDE, INS, PRR14, KLHL41, AIF1, GLDC,
IFI44L, MYOD1, TOM1, TXN2, PCCA, FSHR, C1QB, DRD1, SUCLG2, THEMIS, ZNF865, GMNC, SLC46A2, SLC35D4, PDE7B, IL5, SLC25A38, NADK, ARL15, FER1L5, PNLIPRP2, PGK2, TOR3A, OR9Q1, TICAM1,
TOM1L1, CNTNAP3, C3AR1, STUM, KLRB1, TXNDC2, FAM124A, OPN3, C6orf15, SYCP3, PATE2, CDON, PBXIP1, MTRF1L, OR6B1, PCSK4, SH3BP2, CXCR1, KDM6A, TPM3, ACKR2, SH3YL1, OSR1, OR2T6, UNC5D,
ST6GALNAC2, TAF6, ATP7A, GASK1B, LRRC38, CNTLN, GCFC2, GPR20, NPAS2, SLC39A1, SPATA24, TRPC7, FMO2, NAT8B, OSBPL3, CDH1, GTF3C4, LPXN, SNRNP40, LYPD5, GALNT15, RBFOX2, SPNS3, BRDT, RGSL1,
MIXL1, FAM227A, MUSTN1, RALGAPB, FAM181B, EPHA2, GLCE, PPIC, FRMPD2, METTL22, OR5J2, MIDN, IL17RA, PHF2, UNK, DNAI3, DXO, HIPK2, ZNF616, SOX4, FOXG1, UHRF2, MEIOC, ZDHHC11, SNAI2,
SUSD5, ADGRF2P, C2orf81, LOC102288414, UBE2Z, ZC3H6, SH2D7, IL16, SMC1B, HOXB1, TCFL5, OTOA, LURAP1, KPRP, MYOM3, ZNF384, TBC1D1, SLCO2A1, LRRK2, CPA3, CLDN4, HIC1, RGS12, NUMBL, ZNF551,
C8orf76, NSL1, SNX33, DNAH2, PHF3, MAPK4, NRARP, NEURL2, GSC2, SLC9A3, H2BC7, ARHGAP32, TRIM55, ALOXE3, GDF1, GPR161, CCDC71L, LPAR5, FANCB, PCDHA7, PCDHGB6, ATF5, UBTF, DUSP2, VAX1,
NDP, ARMC10, SAFB, IGF2R, SEL1L3, CPXM2, DPT, ALG3, GARIN5B, ZNF648, PCDHGA6, AMBN, TMEM119, SIX5, SLC16A7, ZPLD1, PRKX, ACMSD, MTMR12, DEFB116, RAB12, NOS3, VPS13B, LCN10, RNF215,
FZD3, GPA33, SDC3, PRG2, SEMA3G, CD36, SSR4, FCGR2B, AEBP1, SUSD6, PDZRN4, LOC100129924, PPIE, STEAP3, PIM1, ANO2, IL21R, ZDHHC23, TMEM52, TNRC6C, FBXL16, GPR142, PKD1L2, CPNE2, ZFAND3,
DLC1, OR6A2, NR2C2, C16orf96, SH2D4B, CRX, ZW10, HELZ, PSME3IP1, AUTS2, CDC42EP4, KDM2A, ZNF641, CD19, SH3RF1, RBM15, CDH9, MDM4, ARID5A, PSMB10, IGFBP1, DOCK5, DEUP1, POLE2, RREB1,
NAGS, PPP1R10, RHBG, PNISR, CSHL1, FFAR3, TDP1, UGT2B17, FCER1G, ZNF445, CYYR1, CBX7, CCBE1, RIC1, OTOP1, CFAP44, C10orf53, CAPSL, ZC3H7B, SLC6A16, RBM39, D2HGDH, CSNK2A2, STARD8, CHRNA5,
TMEM237, ST14, NRXN1, TRPC3, PROX1, REC114, KCTD12, KHSRP, MMRN1, CCR8, MC3R, SAR1A, CFAP141, RGL3, SMAGP, ARL4A, POLQ, MEI4, C7, FGF6, DLG3, ANG, SETDB1, ZNF778, LAMP3,
MORN2

Gene set: intermediate stratum of r4Lim
